positive regulation of protein localization to nucleus (GO:1900182)
Mus musculus, miEAA, GO Annotations indirect mature

microRNAs (80):
- mmu-miR-466l-5p
- mmu-miR-335-3p
- mmu-miR-29c-3p
- mmu-miR-495-3p
- mmu-miR-124-3p
- mmu-miR-214-3p
- mmu-miR-1968-5p
- mmu-miR-466k
- mmu-miR-190a-5p
- mmu-miR-24-3p
- mmu-miR-23b-3p
- mmu-miR-129-5p
- mmu-miR-344e-3p
- mmu-miR-208a-5p
- mmu-miR-1894-5p
- mmu-miR-1298-5p
- mmu-miR-3473d
- mmu-miR-340-5p
- mmu-miR-29b-2-5p
- mmu-miR-3087-3p
- mmu-miR-297a-5p
- mmu-miR-223-3p
- mmu-miR-101a-3p
- mmu-miR-224-5p
- mmu-miR-410-3p
- mmu-miR-136-5p
- mmu-miR-1192
- mmu-miR-3470b
- mmu-miR-7a-5p
- mmu-miR-96-3p
- mmu-miR-141-3p
- mmu-miR-344d-3p
- mmu-miR-125b-2-3p
- mmu-miR-2136
- mmu-miR-26a-5p
- mmu-miR-301b-3p
- mmu-miR-17-5p
- mmu-miR-155-5p
- mmu-let-7b-5p
- mmu-miR-149-5p
- mmu-miR-3093-5p
- mmu-miR-181b-5p
- mmu-miR-3102-5p
- mmu-miR-34b-5p
- mmu-miR-29b-3p
- mmu-miR-182-5p
- mmu-miR-145a-5p
- mmu-miR-15a-5p
- mmu-miR-669c-5p
- mmu-miR-23a-3p
- mmu-miR-210-3p
- mmu-miR-703
- mmu-miR-466d-5p
- mmu-miR-199a-5p
- mmu-miR-150-5p
- mmu-miR-693-3p
- mmu-miR-674-5p
- mmu-miR-3100-5p
- mmu-miR-29b-1-5p
- mmu-miR-342-5p
- mmu-miR-122-5p
- mmu-miR-362-5p
- mmu-miR-217-5p
- mmu-miR-200a-3p
- mmu-miR-425-5p
- mmu-miR-709
- mmu-miR-375-3p
- mmu-miR-669n
- mmu-miR-142a-3p
- mmu-miR-181a-5p
- mmu-miR-505-5p
- mmu-miR-130b-3p
- mmu-miR-324-3p
- mmu-miR-466i-5p
- mmu-miR-466f-3p
- mmu-miR-29a-3p
- mmu-miR-199a-3p
- mmu-miR-615-5p
- mmu-miR-31-5p
- mmu-miR-140-5p
